Organism: Homo sapiens
Source: Human Reference Atlas ASCT+B tables
Organ: allen brain
References: Siletti, Kimberly et al. 2022. "Transcriptomic diversity of cell types across the adult human brain." bioRxiv. https://doi.org/10.1101/2022.10.12.511898; https://doi.org/10.1101/2022.10.12.511898

Gene markers (2):
- BMP5 (bone morphogenetic protein 5)
- C7 (complement C7)

Cell type: Fbl_24, allen brain
Located in: brain
